# metatropic dysplasia

Organism: Caenorhabditis elegans
Source: Alliance of Genome Resources disease annotations
Evidence codes: IEA electronic annotation

A spondyloepimetaphyseal dysplasia characterized by short limbs with limitation and enlargement of joints, usually severe and progressive kyphoscoliosis, severe platyspondyly, and severe metaphyseal enlargement that has material basis in heterozygous mutation in the TRPV4 gene on chromosome 12q24.11.

Associated genes (2):
- osm-9 (Ion transport domain-containing protein): implicated via orthology, IEA based on TRPV4 (Hsa)
- ocr-4 (Ion transport domain-containing protein): implicated via orthology, IEA based on TRPV4 (Hsa)

Identifier: DOID:0111514
Synonyms: metatrophic dysplasia; metatropic dwarfism; metatropic dysplasia 1; metatropic dysplasia type 1
Parent terms: is a autosomal dominant disease; is a spondyloepimetaphyseal dysplasia; is a Dwarfism
